mammary gland involution
Mus musculus, Gene Ontology annotations

The tissue remodeling that removes differentiated mammary epithelia during weaning.

Identifier: GO:0060056
Parent terms: is a tissue remodeling; part of mammary gland morphogenesis
Aspect: biological process
Evidence codes: IDA direct assay; IEA electronic annotation; IMP mutant phenotype; ISO sequence orthology

Genes annotated directly (8):
- Bsx (brain specific homeobox): acts upstream of or within, IMP PMID:17485440
- Capn1 (calpain 1): acts upstream of or within, IMP PMID:22555453
- Cav1 (caveolin 1, caveolae protein): acts upstream of or within, IMP PMID:12388746
- Ccl2 (C-C motif chemokine ligand 2): involved in, IEA
- Elf3 (E74-like factor 3): involved in, IDA PMID:9806763
- Igfbp5 (insulin-like growth factor binding protein 5): acts upstream of or within, IMP PMID:17255210
- Nfkb1 (nuclear factor of kappa light polypeptide gene enhancer in B cells 1, p105): involved in, IDA PMID:22555453
- Stat5a (signal transducer and activator of transcription 5A): involved in, ISO
